# TBA (M243)

Organism: Homo sapiens
Source: Blood transcription modules (Li and others, 2014)

Genes (12):
- PSMB3 (proteasome 20S subunit beta 3)
- PRELID1 (PRELI domain containing 1)
- TMEM160 (transmembrane protein 160)
- DDT (D-dopachrome tautomerase)
- TUFM (Tu translation elongation factor, mitochondrial)
- TBCB (tubulin folding cofactor B)
- NDUFB9 (NADH:ubiquinone oxidoreductase subunit B9)
- SRM (spermidine synthase)
- NDUFB7 (NADH:ubiquinone oxidoreductase subunit B7)
- BCAP31 (B cell receptor associated protein 31)
- SCAND1 (SCAN domain containing 1)
- APRT (adenine phosphoribosyltransferase)
